NME6 (Homo sapiens): relations recorded in curated interaction databases

NME6 interacts with APEX1 (BioGRID) [PMID 28986522]; APP (BioGRID) [PMID 21832049]; ATP5PO (IntAct/BioGRID) [PMID 27107012]; BCS1L (BioGRID) [PMID 33961781]; CFTR (IntAct) [PMID 36012204]; CLIC5 (BioGRID) [PMID 33961781]; COQ2 (BioGRID) [PMID 27499296]; DBF4 (IntAct/BioGRID) [PMID 28514442]; DHH (IntAct/BioGRID) [PMID 28514442]; HSPD1 (BioGRID) [PMID 33961781]; MRPL12 (IntAct/BioGRID) [PMID 28514442]; NOCT (IntAct/BioGRID) [PMID 28514442]; PRKN (BioGRID) [PMID 35256949]; RCC1L (BioGRID) [PMID 21988832, 27499296, 27667664, 33961781, 34789336]; RPL18A (HPRD) [PMID 16169070]; TRUB2 (BioGRID) [PMID 27499296]; UQCRFS1 (BioGRID) [PMID 33961781]; ZNRD2 (BioGRID) [PMID 21988832].